# response to starvation (GO:0042594)

Organism: Rattus norvegicus
Source: miEAA, GO Annotations indirect mature

microRNAs (7):
rno-miR-1-3p rno-miR-132-3p rno-miR-17-5p rno-miR-206-3p rno-miR-212-3p rno-miR-27a-5p rno-miR-320-3p
